Organism: Homo sapiens
Source: Gene Ontology annotations
Aspect: molecular function
Evidence codes: EXP inferred from experiment; IEA electronic annotation

Genes annotated directly (1):
- FMO3 (flavin containing dimethylaniline monoxygenase 3): enables, EXP PMID:10759686; IEA

GO term: albendazole monooxygenase activity
Catalysis of the reaction: albendazole + H+ + NADPH + O2 = albendazole S-oxide + H2O + NADP+.
Identifier: GO:0047638
Parent terms: is a oxidoreductase activity, acting on paired donors, with incorporation or reduction of molecular oxygen, NAD(P)H as one donor, and incorporation of one atom of oxygen
